pigment biosynthetic process (GO:0046148)
Mus musculus, miEAA, GO Annotations indirect mature

microRNAs (6):
- mmu-miR-134-5p
- mmu-miR-138-5p
- mmu-miR-200c-3p
- mmu-miR-21a-5p
- mmu-miR-29b-3p
- mmu-miR-709
